90S preribosome
Nakaseomyces glabratus CBS 138, Gene Ontology annotations

A large ribonucleoprotein complex considered to be the earliest preribosomal complex. In S. cerevisiae, it has a size of 90S and consists of the 35S pre-rRNA, early-associating ribosomal proteins most of which are part of the small ribosomal subunit, the U3 snoRNA and associated proteins.

Identifier: GO:0030686
Parent terms: is a preribosome
Aspect: cellular component
Evidence codes: IEA electronic annotation

Genes annotated directly (1):
- CAGL0I02376g: part of, IEA
